Organism: Xenopus tropicalis
Source: Gene Ontology annotations
Aspect: biological process
Evidence codes: IBA biological aspect of ancestor; ISS sequence or structural similarity

Genes annotated directly (1):
- fmr1 (fragile X messenger ribonucleoprotein 1): acts upstream of or within, ISS

Genes annotated directly: involved in, IBA (6):
g3bp1, ddx6, g3bp2, atxn2, ythdf1, atxn2l

GO term: cytoplasmic stress granule assembly
The aggregation, arrangement and bonding together of proteins and RNA molecules to form a cytoplasmic stress granule.
Identifier: GO:0034063
Parent terms: is a membraneless organelle assembly
